# TG(14:0/22:6(4Z,7Z,10Z,13Z,16Z,19Z)/22:2(13Z,16Z))

Organism: Homo sapiens
Source: Harmonizome dataset HMDB Metabolites of Enzymes
Set type: metabolite
Association: protein-metabolite associations by manual literature curation
Measurement: association by literature curation

Genes (34):
- APOA1 (apolipoprotein A1)
- APOA4 (apolipoprotein A4)
- APOA5 (apolipoprotein A5)
- APOB (apolipoprotein B)
- APOC3 (apolipoprotein C3)
- APOE (apolipoprotein E)
- CD36 (CD36 molecule (CD36 blood group))
- CEL (carboxyl ester lipase)
- CES1 (carboxylesterase 1)
- CETP (cholesteryl ester transfer protein)
- CPT1A (carnitine palmitoyltransferase 1A)
- CPT1B (carnitine palmitoyltransferase 1B)
- CPT2 (carnitine palmitoyltransferase 2)
- DGAT1 (diacylglycerol O-acyltransferase 1)
- DGAT2 (diacylglycerol O-acyltransferase 2)
- LIPA (lipase A, lysosomal acid type)
- LIPC (lipase C, hepatic type)
- LIPE (lipase E, hormone sensitive type)
- LIPF (lipase F, gastric type)
- LIPG (lipase G, endothelial type)
- LPL (lipoprotein lipase)
- MGLL (monoglyceride lipase)
- MOGAT1 (monoacylglycerol O-acyltransferase 1)
- MOGAT2 (monoacylglycerol O-acyltransferase 2)
- MOGAT3 (monoacylglycerol O-acyltransferase 3)
- MTTP (microsomal triglyceride transfer protein)
- P4HB (prolyl 4-hydroxylase subunit beta)
- PLB1 (phospholipase B1)
- PNLIP (pancreatic lipase)
- PNLIPRP1 (pancreatic lipase related protein 1)
- PNLIPRP2 (pancreatic lipase related protein 2 (gene/pseudogene))
- PNPLA3 (patatin like domain 3, 1-acylglycerol-3-phosphate O-acyltransferase)
- PNPLA4 (patatin like domain 4, phospholipase and triacylglycerol lipase)
- SLC27A1 (solute carrier family 27 member 1)

Link: http://www.hmdb.ca/metabolites/HMDB42921
